Organism: Caenorhabditis elegans
Source: Gene Ontology annotations
Aspect: biological process
Evidence codes: IMP mutant phenotype

Genes annotated directly (1):
- hecw-1 (E3 ubiquitin-protein ligase hecw-1): involved in, IMP PMID:22089131

Further genes annotated to more specific terms (4):
daf-16 kgb-1 pmk-1 vhp-1

GO term: regulation of defense response to bacterium
Any process that modulates the frequency, rate or extent of defense response to bacterium.
Identifier: GO:1900424
Synonyms: regulation of defence response to bacteria; regulation of defence response to bacterium; regulation of defense response to bacteria
Parent terms: is a regulation of response to biotic stimulus; is a regulation of defense response; is a regulation of response to external stimulus
Regulates: regulates defense response to bacterium
Child terms with annotated genes: negative regulation of defense response to bacterium (2); positive regulation of defense response to bacterium (3)
